Set: ubiquinone biosynthetic process (GO:0006744)
Species: Drosophila melanogaster
Database: FlyEnrichr library GO Biological Process GeneRIF Predicted zscore
Set type: genes predicted for the term from their co-expression with genes already linked to it

Genes (97):
achi Act42A Akt aop asrij Atg16 bel blanks C3G Cdc42 CG3251 cindr cnn cpa cpb CtsL1 Dp1 drk E2f1 Eb1 eEF1gamma egr ena Ero1L fray
fs(1)Yb garz Gp93 Grasp65 hep Hipk ImpL2 Iswi Jra kibra Lasp Lkb1 loco lqfR mbf1 MCPH1 mfrn Moe mst mtsh ncd Nsun2 Orai Pabp2 Patj
pcm Pen Phf7 Pi3K68D Pi4KIIalpha Pngl pnr pnt PPO3 Prosap Prx4 Rab11 Rab35 Rac1 Rala raw RhoGAP18B Rip11 S6k SAK Sar1 scaf scf scny scra
sktl Smurf step Strica Strip sw Tbce TER94 Tis11 Trap1 trr Ube3a Ubqn ush Usp47 Vang ver Vrp1 wash yata yki zfh1
